# nadide

Organism: Homo sapiens
Source: DSigDB
Evidence: text mining of abstracts

Genes named with it (57):
- ABCA1 (ATP binding cassette subfamily A member 1): PMID 20091890, 20091890, 20473228, 23429506, 23425693
- AGT (angiotensinogen): PMID 22449973, 22558413, 22460554, 20888078, 21118843, 20032702
- AKR1B1 (aldo-keto reductase family 1 member B): PMID 20957284, 22584819, 21035284, 23525226, 23066916, 23832197
- ATP1A3 (ATPase Na+/K+ transporting subunit alpha 3): PMID 24588584, 24375466, 23357755, 21840394, 23339850
- ATP8A2 (ATPase phospholipid transporting 8A2): PMID 23786616, 22313312, 22832569, 22559688, 20725615, 20736960
- AURKB (aurora kinase B): PMID 23271397, 20682913, 23437089, 20032702, 20132432, 21930182
- CASP3 (caspase 3): PMID 21366272, 22828134, 24588101, 22699421, 20696207, 23723062
- CYBB (cytochrome b-245 beta chain): PMID 21923742, 23453203, 23100627, 23306835, 23910690, 21063899
- CYGB (cytoglobin): PMID 21294626, 22451104, 22585829, 23586997, 21336645
- CYP2B6 (cytochrome P450 family 2 subfamily B member 6): PMID 21771405, 24848420, 22451104, 22585829, 23586988, 23586997
- CYP2C8 (cytochrome P450 family 2 subfamily C member 8): PMID 21294626, 21294626, 21294626, 23108654, 22866165
- DDR2 (discoidin domain receptor tyrosine kinase 2): PMID 24498074, 21950284, 22306270, 21664407, 23089953, 24158390
- DECR1 (2,4-dienoyl-CoA reductase 1): PMID 24596071, 23289306, 20128023, 23156732, 24917593, 24718857
- DHDDS (dehydrodolichyl diphosphate synthase subunit): PMID 24787741, 22365040, 22533417, 20560583, 21042417, 23946338
- DHFR (dihydrofolate reductase): PMID 19897059, 19887595, 22954684, 21246601, 23137106
- DIANPH: PMID 20138415, 20138415, 21331741, 22365040, 23919599
- DLD (dihydrolipoamide dehydrogenase): PMID 20072824, 20683787, 23361246, 23052813, 23832307, 23228482
- FOXO3 (forkhead box O3): PMID 24343700, 20956937, 22914323, 22914323, 22914323, 23223453
- GLUD1 (glutamate dehydrogenase 1): PMID 20006485, 21644589, 20121055, 19766585, 20190030, 20560583
- GPX1 (glutathione peroxidase 1): PMID 20386280, 19364380, 19857487, 20815700, 23963778, 23174956
- HBB (hemoglobin subunit beta): PMID 22008729, 22029350, 19845540, 22494872, 23507389
- HEBP1 (heme binding protein 1): PMID 24628668, 24718857, 21487704, 21808651, 21211285, 23492188
- HMOX1 (heme oxygenase 1): PMID 21211285, 21211285, 23328641, 23492188, 24030461, 23174956
- HSD17B6 (hydroxysteroid 17-beta dehydrogenase 6): PMID 23641059, 23030959, 20358824, 21487704, 23328408, 24274699
- IDO1 (indoleamine 2,3-dioxygenase 1): PMID 20558841, 21170645, 21170645, 23732870, 22564706, 23548750
- IL6 (interleukin 6): PMID 24454842, 21610086, 20347206, 20347206, 24985027, 21219858
- INS (insulin): PMID 22382036, 20651844, 21484571, 23207763, 22465007, 20190030
- ISYNA1 (inositol-3-phosphate synthase 1): PMID 21610086, 20876310, 22072004, 21497903, 23085506, 21063899
- LDHA (lactate dehydrogenase A): PMID 21376562, 22746829, 22607532, 24097334, 20627509, 24576110
- MAPK3 (mitogen-activated protein kinase 3): PMID 22955917, 22828134, 22119381, 22908234, 20700043, 20091890
- ME3 (malic enzyme 3): PMID 22007912, 21667995, 23959009, 21205182, 22098020, 20465256
- NAMPT (nicotinamide phosphoribosyltransferase): PMID 23071504, 23898059, 24616469, 21211508, 23724078, 22684235
- NDUFA5 (NADH:ubiquinone oxidoreductase subunit A5): PMID 24286672, 20650870, 22337358, 20675102, 22265880, 24343749
- NMNAT1 (nicotinamide nucleotide adenylyltransferase 1): PMID 22842229, 22088538, 22088538, 20457531, 24747974, 22842227
- OPTN (optineurin): PMID 23445365, 23000657, 22526470, 19644687, 22452634, 22318816
- PARP2 (poly(ADP-ribose) polymerase 2): PMID 22431722, 24360018, 21870251, 24350055, 24343700, 21840394
- PGAP1 (post-GPI attachment to proteins inositol deacylase 1): PMID 21488086, 24295520, 21937766, 21514298, 20388721, 20388721
- POLD4 (DNA polymerase delta 4, accessory subunit): PMID 20091890, 23027376, 23108654, 20473228, 23425693
- PTK2B (protein tyrosine kinase 2 beta): PMID 20158461, 23848060, 23456362, 20032702, 21416227
- QPRT (quinolinate phosphoribosyltransferase): PMID 22268572, 21605206, 24949952, 24949952, 22084601
- REG3A (regenerating family member 3 alpha): PMID 21933152, 21933152, 21349851, 21664407, 19674117
- REXO1L1P (REXO1 like 1, pseudogene): PMID 23959009, 24628668, 23804217, 21205182, 24674080, 20815700
- RHO (rhodopsin): PMID 23291617, 21179242, 20927114, 23274583, 22842230, 24821104
- SIRT1 (sirtuin 1): PMID 20354108, 21411645, 23537654, 21528845, 22401932, 21836635
- SIRT2 (sirtuin 2): PMID 20563732, 20563732, 21879451, 21528845, 24093018, 21948283
- SIRT3 (sirtuin 3): PMID 23898059, 22114328, 24889606, 23661364, 24051248, 25023514
- SIRT4 (sirtuin 4): PMID 19766741, 23209156, 20651844, 20651844, 21331741, 23673559
- SIRT5 (sirtuin 5): PMID 22100408, 19766741, 23209156, 21331741, 23673559, 23673559
- SIRT6 (sirtuin 6): PMID 23648587, 22449973, 23552949, 23825566, 22452634, 24859603
- SLC25A20 (solute carrier family 25 member 20): PMID 21183487, 20736960, 24760840, 23531116, 22499675, 23234414
- SLC26A1 (solute carrier family 26 member 1): PMID 24186471, 23406339, 21487704, 24922076, 21211285, 23089953
- SLC7A1 (solute carrier family 7 member 1): PMID 21467631, 24628668, 21205182, 21497903, 21497903, 20956937
- TAOK1 (TAO kinase 1): PMID 22330808, 23153509, 20975550, 22689577, 23174956
- TFAM (transcription factor A, mitochondrial): PMID 23648587, 22533417, 24410488, 24410488, 23946338
- TNF (tumor necrosis factor): PMID 20347206, 20347206, 22902331, 20940631, 20091890, 20091890
- TP53 (tumor protein p53): PMID 23193674, 23384296, 21245319, 24343700, 21541336, 22829200
- XDH (xanthine dehydrogenase): PMID 21572100, 20362073, 23878589, 24824603, 24824603, 21871172
